Organism: Homo sapiens
Source: Enrichr library Enrichr Submissions TF-Gene Coocurrence
Set type: genes that most often occur with a transcription factor in gene lists submitted by users
Resource: http://amp.pharm.mssm.edu/Enrichr

Genes (299):
SON, ATRX, UBN2, EP300, AHNAK, MELTF, WDFY3, SSH2, KLHL24, CNOT1, FUBP1, UBR5, LARP4B, ATF3, EIF1, POLR2A, MAP3K2, TPR, DPYSL2, MRTFA, SLC4A7, DUSP1, BCL2L11, BRWD1, ERBIN,
AHCTF1, AGO2, IRF2BP2, JMJD1C, POU2F1, ATXN7, USP9X, EDEM3, EGR1, KLF6, EEA1, ARFGEF1, ROCK2, ARID1B, NLRP6, NBEAL1, ENAH, FCHO2, CHD2, MED13L, FNDC3B, EPRS1, GPI, SCAF11, GSK3B,
HELZ, CREBRF, RBM33, PKN1, DMXL1, BIRC6, ZFC3H1, VCPIP1, EIF5, IVNS1ABP, HOOK3, MDM4, NFAT5, USP34, RERE, POLR1G, AFF1, ATP2A2, ACAP2, PTBP3, ZBTB10, RB1CC1, ELK4, FNIP1, PCMTD1,
LRIG1, ARRDC3, CREB1, HOOK1, LPGAT1, KMT2C, INO80D, PICALM, CNOT6L, PPP1R15B, BPTF, BCLAF1, ZNF292, PURB, SMG7, HUWE1, FOXP1, BHLHE40, ROCK1, MBNL1, PHF20L1, CCNT2, DDR2, ZFAND5, CUL3,
CEP350, DDX6, DHX9, MED13, MYCBP2, BMPR2, AFF4, TBL1XR1, APC, HNRNPU, PTP4A1, ARID2, ABCA1, PUM1, HYCC2, CCNL1, UBXN7, WNK1, TRIM33, ATAD2B, SRRM2, CELF2, SP3, BAZ2B, LYST,
PIGU, TCF4, TXNIP, PHC3, CLTC, LPP, CHD9, EFNA2, HNRNPA3, FEM1C, ATP2B1, MCL1, MIER1, PRKCSH, EIF4G2, CPEB4, ARID4B, BOD1L1, EIF4G3, BBX, SPEN, NCOA2, COLEC11, EPS15, LCOR,
GLUL, PTEN, PKN2, RAPGEF2, SP1, CPEB2, OSBPL8, CREBBP, NF1, ANKRD12, NUCKS1, PRRC2B, PPP1R12A, NRIP1, BACH1, HECA, HSP90AA1, NUFIP2, XPO1, FOS, SRSF6, VPS13C, TRIP12, PDPK1, PCM1,
RICTOR, ANKRD17, DYRK1A, UTRN, ZC3H11A, REV3L, GLS, RSF1, CHD7, ARID1A, SGK3, ARHGEF12, PIK3R1, PIKFYVE, NFIA, KDM7A, ZFP36, UHMK1, MBNL2, RANBP2, SFPQ, FNBP1L, NFIB, TOP1, TET2,
CLOCK, LRP6, SRSF11, SMG1, SYNCRIP, RASA2, CTDSP2, DST, DDX17, SETD2, PXDN, CHD1, PHF3, KIF1B, PRRC2C, OGT, IER5, DLC1, HIPK3, NIPBL, PITRM1, NAV1, DNPEP, FOSL2, RBM39,
ZFHX3, XRN1, HERC1, TNRC6A, DDIT4, DENND1B, FRYL, ZMYM2, LUC7L3, PRDM2, WDR26, TNPO1, ARHGAP5, MGA, DICER1, ZBTB20, KMT2A, MAP3K1, IL6ST, HOOK2, GIGYF2, LNPEP, HHAT, TRAF3, ATXN1,
TAOK1, KAT6A, HIPK1, NCOA3, SF3B1, BAZ2A, PUM2, RBBP6, HIPK2, ASH1L, NSD1, RC3H2, SPAG9, ATF7IP, RTN4, PIK3C2A, MACF1, FOXO3, RAPH1, CFLAR, CDC42BPA, ITM2C, ARID5B, QSER1, HNRNPH1,
SRCAP, DDX3X, SLC38A2, AKAP13, ABL2, WSB1, KMT2E, OTUD4, SGK1, MYH9, DYNC1H1, RABGAP1L, NCOR1, PHIP, CHD6, BTG2, NKTR, SKIL, NR3C1, ZNF148, JUN, TNRC6B, DDX5, RIF1

Set: RC3H1
